GOBP_CERAMIDE_1_PHOSPHATE_TRANSPORT
Mus musculus, MSigDB 2026.2.Mm, GO biological process

ceramide 1-phosphate transport

Exact source: GO:1902389

Members (5):
- Cptp (ceramide-1-phosphate transfer protein)
- Plekha8 (pleckstrin homology domain containing A8)
- Gltpd2 (glycolipid transfer protein domain containing 2)
- Mttp (microsomal triglyceride transfer protein)
- Gltp (glycolipid transfer protein)
